SLC24A4 (Homo sapiens): relations recorded in MSigDB transcription factor motif sets

SLC24A4 has its expression controlled by BACH1; CEBPA; ESRRA; FOXM1; HSF1; JUN; LEF1; LHX3; MYC; NF1; PDX1; PRRX2; TLX2.